ZNF417 (zinc finger protein 417)
Homo sapiens, ChEA3, GTEx co-expression library

Content: the 300 genes whose expression follows the factor's most closely across GTEx samples

Co-expressed genes (300):
ZNF224, ZNF81, KIN, ZNF701, ZNF808, ZNF776, ZNF587, ZNF852, ZNF397, ZNF45, ZNF225, ZNF611, RPL32P3, ZNF557, ZKSCAN7, SMCR8, ZNF284, LHX4, ZNF780A, ZNF155, TIRAP, ZNF674, ZNF490, ZNF234, PMS2P3,
ZNF182, ZNF699, TYW5, ZNF619, SLC35E2A, ZNF283, ZNF550, UBXN7, ZNF773, TRIM52, MCM3AP-AS1, PAXIP1-AS2, PHC3, ZNF264, ZNF791, NPAT, PUS10, RBM12B, MED17, ZNF669, ZNF718, TMEM260, ZNF230, ZNF14, AP4B1-AS1,
MED23, ZNF816, ING3, GTF2H2C, ZNF551, ZNF134, WDR5B, ZSCAN22, ZBTB34, MIR4453HG, SCAF11, ASB7, AASDH, ASB16-AS1, UBE4A, PROX2, ZNF227, SDCBP2-AS1, ANKRD49, ZNF445, TRPM7, CCDC142, ZNF484, ZNF845, TMPPE,
ZNF33A, ZNF235, SERPINE3, PAPOLG, SCYL3, ZNF93, VHL, BOD1L1, ZNF221, RAD51-AS1, LINC00954, VMAC, GNL3L, ZNF292, FAM156B, ZKSCAN3, TRIM56, ZNF222, EPG5, ALG11, CXorf38, ZNF180, LYSMD3, EXO5, RNF111,
KLHL28, ZNF785, NFAT5, TTN-AS1, ZNF140, ZNF274, ZNF765, ABHD13, ZNF623, UBR2, ATM, ZNF66, PRR14L, ARSG, SLC7A6OS, ACBD6, ZNF175, ZCCHC7, ZNF12, ZNF597, DENND4A, TAF1, ZNF253, ZNF805, BCDIN3D,
ZNF780B, ZNF625, ALG12, PHF20L1, LENG8-AS1, CWC22, MBD4, ZNF17, CCDC174, SLFN12, RNASEL, CLUHP3, ZSCAN23, SPTY2D1, NIPBL, ZNF737, SLX4IP, ZNF764, EBLN2, NME6, ZNF813, ZNF148, DDX6, MSL2, ZNF347,
SLC30A6, ZNF763, SRSF10, MAP3K7, ZNF263, ZNF654, THAP6, ASTE1, FPGT, NIN, ZNF337, RSBN1, SLC60A2, METTL4, INTS4, STAG2, PHIP, ALG10B, ZNF211, FBXW8, TRIM34, ZNF549, SHPRH, KDM4B, ZNF317,
RBBP5, ZNF468, PGBD4, HELZ, ZCCHC8, A1BG-AS1, ZNF606, MTX3, CASP8AP2, FSAF1, ZNF136, NKAPP1, MED28, FBXO38, DCLRE1C, MON2, ZNF350, ARL2, PIGB, ARL17A, ZNF564, SUPT20H, WASHC2C, INE1, BICRAL,
BRWD3, ZNF37A, ZSWIM3, ZCCHC9, MTERF1, ZNF841, ZNF799, SNRNP48, ANKRA2, MR1, ABHD18, ZNF90, POM121, ZNF132, APAF1, SPG11, ERI3, ZNF674-AS1, MRPL53, TRMT10B, TAS2R5, ZNF850, POMK, XRN1, N4BP2,
ZNF28, LINC00106, ZNF530, RAB3GAP2, PUS7L, DCAF17, GDAP2, ZNF526, INTS8, RSBN1L, GNAT2, XPC, KLLN, SETDB1, AGO3, RNF169, ZNF418, TRIM27, SART3, NSUN3, CDK12, PLEKHM3, HELB, FAM111A-DT, ZSCAN20,
GEMIN7-AS1, MAP3K2, SPDYE5, NRDE2, DCP2, DNMT3A, USP48, C8orf44, ALG10, ERCC6, CEPT1, LCOR, CTC1, MAML1, SIKE1, CCDC32, TIGD7, ZNF587B, CENPBD1P, NR2C2, USP3, THOC2, ZBTB24, PBX2, BIRC6,
TEFM, ZNF319, TLR6, UBR5-DT, ZNF586, ZC3HAV1L, ZNF79, ZSCAN32, MED1, FUBP1, DBR1, ZBTB3, SLC71A3P, CDK13, TTC9C, RIC1, WASHC4, ZBTB6, JRK, MIR635, HCG25, ATP6V1F, DYNLL1, ZNF84, ZNF671
